Organism: Homo sapiens
Source: Gene Ontology annotations
Aspect: cellular component
Evidence codes: IBA biological aspect of ancestor; IEA electronic annotation; ISS sequence or structural similarity; TAS traceable author statement

Genes annotated directly (11):
- TRDN (triadin): is active in, IBA | located in, TAS PMID:17569730; ISS
- JPH3 (junctophilin 3): located in, TAS PMID:19095005; IEA
- AKAP6 (A-kinase anchoring protein 6): located in, ISS (part of skeletal muscle tissue)
- RYR2 (ryanodine receptor 2): located in, TAS PMID:17569730
- JPH2 (junctophilin 2): located in, TAS PMID:19095005; IEA
- CASQ1 (calsequestrin 1): located in, IEA
- JPH1 (junctophilin 1): located in, TAS PMID:19095005; IEA
- RYR1 (ryanodine receptor 1): located in, TAS PMID:19095005
- CASQ2 (calsequestrin 2): located in, TAS PMID:17569730
- JPH4 (junctophilin 4): located in, TAS PMID:19095005; IEA
- ASPH (aspartate beta-hydroxylase): located in, TAS PMID:17569730

GO term: junctional sarcoplasmic reticulum membrane
The part of the sarcoplasmic reticulum membrane that contains calcium release channels, is devoted to calcium release and is juxtaposed to transverse tubule membrane. The junctional sarcoplasmic reticulum membrane consists of the junctional region of the terminal cisterna membrane.
Identifier: GO:0014701
Parent terms: is a sarcoplasmic reticulum membrane
